# mitochondrial RNA 3'-end processing

Organism: Caenorhabditis elegans
Source: Gene Ontology annotations
Aspect: biological process
Evidence codes: IBA biological aspect of ancestor

Any process involved in forming the mature 3' end of an RNA molecule transcribed from a mitochondrial genome; occurs in the mitochondrion.

Genes annotated directly (2):
- C08F8.2 (ATP-dependent RNA helicase SUV3 homolog, mitochondrial): involved in, IBA
- pnpt-1 (polyribonucleotide nucleotidyltransferase): involved in, IBA

Further genes annotated to more specific terms (3):
- hpo-31 (CCA tRNA nucleotidyltransferase 1, mitochondrial)
- elac-2 (Zinc phosphodiesterase ELAC protein 2 homolog;ribonuclease Z)
- angl-1 (Endonuclease/exonuclease/phosphatase domain-containing protein)

Identifier: GO:0000965
Parent terms: is a mitochondrial RNA processing; is a RNA 3'-end processing
Child terms with annotated genes: mitochondrial mRNA 3'-end processing (1); mitochondrial tRNA 3'-end processing (2)
